Relations of Homo sapiens PRDM9 in MSigDB transcription factor motif sets, through Pathway Commons

PRDM9 has its expression controlled by ESRRA; MSX1.